Organism: Macaca mulatta
Source: Gene Ontology annotations
Aspect: molecular function
Evidence codes: IBA biological aspect of ancestor; IEA electronic annotation

Genes annotated directly (2):
- RAD51AP1 (RAD51 associated protein 1): enables, IEA
- PSMC3IP (PSMC3 interacting protein): enables, IBA

GO term: recombinase activator activity
Binds to and increases the activity of a recombinase.
Identifier: GO:0120230
Parent terms: is a enzyme activator activity
